Isw1b complex
Saccharomyces cerevisiae S288C, Gene Ontology annotations

An Isw1 complex that binds DNA and has nucleosome-stimulated ATPase activity. In S. cerevisiae, contains an Isw1p ATPase subunit in complex with Ioc2p and Ioc4p.

Identifier: GO:0036437
Parent terms: is a Isw1 complex
Aspect: cellular component
Evidence codes: IDA direct assay

Genes annotated directly (3):
- IOC2 (Ioc2p): part of, IDA PMID:12482963
- IOC4 (Ioc4p): part of, IDA PMID:12482963
- ISW1 (chromatin-remodeling ATPase ISW1): part of, IDA PMID:12482963
